FOXA3 (forkhead box A3)
Homo sapiens, ChEA3 tissue library, muscle

Content: genes co-expressed with the factor in samples of this tissue

Co-expressed genes (300):
DSG2, C2orf72, EFNA3, GAD1, BARX1, TUBB2B, ZIC3, RPS6KA1, HMX1, SERPINB9, SP6, PHF21B, CYP26A1, ARID3B, KIF5C, CDX2, HIC2, FOXP4, F2RL1, SEPTIN3, PLPPR5, TOMM20, DLL3, DSC2, MCHR1,
CAMSAP3, SINHCAF, SALL4, ISM2, EFNA2, LTB, EPO, CHRNA3, LHX1, PRR35, AGBL5, HNRNPA1, CBX2, DDX41, DUSP9, ESPN, LIN28B, CDC42BPG, TRIM71, DNMT3B, SLC2A1, RCOR2, BEND4, PRSS16, GABRD,
CELSR3, SULT4A1, ZIC2, BAIAP2L1, CCKBR, KCNQ2, HOXB8, F12, SALL1, RAC3, UNC5A, FBL, FAM89A, HILPDA, BHLHE23, NYAP1, LSR, CGN, NHLH2, KHDRBS1, NHSL3, PLAC1, HTR1E, RAB20, NUDT10,
MAD2L2, SEPTIN6, PRR5-ARHGAP8, E2F5, KRT19, TMEFF1, RBM11, ALX1, CCNB1IP1, HOXD11, MAP7, CDT1, VANGL2, SMARCC1, SEMA4B, MSANTD3-TMEFF1, NR5A1, LHX8, PAICS, BEX5, LEMD1, TLX1, DENND1C, TGIF2, SPIN4,
SALL2, ZIC5, IGF2BP1, PRTG, ADCY8, NIPSNAP1, LLNLF-173C4.2, ELFN1, ENTREP2, EPOP, CCT4, RNF138, SNRPA, KIF26A, EDARADD, PFKFB4, SMARCD1, SLC7A3, LEF1, TLE3, THOC3, EFNA4, HOXD13, INAVA, NUAK2,
SSC4D, RP5-862P8.2, HOXB9, DLG4, KDF1, ATF3, HMGN1, SH3BP1, MPP2, LIN28A, SALL3, LYN, EEF1G, ARHGEF16, GNG8, PHF6, PLEKHA8, JAKMIP1, WDR86, FIGNL2, UTF1, CTBP2, MNX1, TMEM92, H1-0,
LINGO1, ARID3A, TSPAN6, RPS4X, TVP23C-CDRT4, RPS2, ETNK2, SFXN1, RPL5, ARF1, POLD1, RPL4, HOXD10, USH1G, NONO, FOXI3, HDAC3, ZCCHC3, ARHGAP19, CDC25A, JPT2, BLMH, PRKCZ, GRIN3B, CXCR4,
TMEM9, SCML2, PRMT2IP, GUCA1A, CMTM4, CKMT1A, NT5C3B, GRIN2D, RMI2, NEFL, EIF2S3, TICRR, SF3A2, CDCA7, PDE9A, RPL8, TPD52, NELFA, PIM2, SMIM45, MSH6, RAB38, YWHAZ, DISP3, KCNMB4,
CD164L2, WDR54, VPS37D, MYO6, GMPS, F11R, MTA3, CKMT1B, SELENOV, BAZ2A, CNOT6, OVOL2, RYBP, KDM5B, H3-3B, KDM2B, IGLON5, CRYBG2, CDC7, SYNDIG1L, SLC2A3, RHOV, FAM163B, XRCC1, KDM1A,
BCOR, ENO1, EBF4, C20orf96, CSNK1E, AFDN, KCNK5, LMNTD2, NMU, ARL5B, BIK, TMEM31, POLDIP3, GOLGA2P7, CNTNAP2, NUP62CL, MTFP1, SLC39A2, MAST1, TEKT2, GRID2IP, DDIT4, GPR160, MAD2L1, FAM169A,
RPL18, FUT5, IGDCC3, NDRG1, ELAVL1, FANCI, SHISA8, SSRP1, FAM241B, SNRPB, LIMD2, PRPSAP2, YWHAE, BEX2, HNRNPC, RRM2P3, SORD, C8orf58, BRWD3, HOOK1, RPL7A, MEX3A, TCOF1, AP2B1, UNC5C,
BARHL2, TP53, MGAT5B, HDAC2, LBR, DLX4, JPH3, TTLL4, EVX2, CLTRN, SPINDOC, RPL36A, MCM3, RNASEH2A, RPS3A, UNC119, EXO1, MSH2, BCORL1, JADE3, STK24, FZD10, LRCH2, PHGDH, NRM
